microRNA set: positive regulation of cold-induced thermogenesis (GO:0120162)
Species: Mus musculus
Database: miEAA, GO Annotations indirect mature

microRNAs (146):
- mmu-miR-1264-3p
- mmu-miR-692
- mmu-miR-339-5p
- mmu-miR-696
- mmu-miR-466i-3p
- mmu-miR-362-5p
- mmu-miR-20b-5p
- mmu-miR-5120
- mmu-miR-324-3p
- mmu-miR-1843a-5p
- mmu-miR-1955-3p
- mmu-miR-1a-3p
- mmu-miR-466l-3p
- mmu-miR-26a-5p
- mmu-miR-495-3p
- mmu-miR-466i-5p
- mmu-miR-207
- mmu-miR-541-5p
- mmu-miR-296-3p
- mmu-miR-340-5p
- mmu-miR-135b-5p
- mmu-miR-1198-5p
- mmu-miR-9-5p
- mmu-miR-694
- mmu-miR-148a-3p
- mmu-miR-1903
- mmu-miR-16-5p
- mmu-miR-150-5p
- mmu-miR-466m-3p
- mmu-miR-758-3p
- mmu-let-7b-5p
- mmu-miR-133a-3p
- mmu-miR-466a-5p
- mmu-miR-677-5p
- mmu-miR-201-5p
- mmu-miR-296-5p
- mmu-miR-504-5p
- mmu-miR-1892
- mmu-let-7e-5p
- mmu-miR-222-3p
- mmu-miR-1949
- mmu-miR-329-3p
- mmu-miR-136-5p
- mmu-miR-425-5p
- mmu-miR-708-5p
- mmu-miR-5116
- mmu-miR-146a-5p
- mmu-miR-199a-5p
- mmu-miR-138-5p
- mmu-miR-3473a
- mmu-miR-27a-5p
- mmu-miR-149-5p
- mmu-miR-375-3p
- mmu-miR-135a-5p
- mmu-miR-24-3p
- mmu-miR-155-5p
- mmu-miR-669b-5p
- mmu-miR-151-5p
- mmu-miR-7b-5p
- mmu-miR-34b-5p
- mmu-miR-132-3p
- mmu-miR-466n-5p
- mmu-miR-466p-5p
- mmu-miR-203-3p
- mmu-miR-654-3p
- mmu-miR-499-5p
- mmu-miR-10b-5p
- mmu-miR-743a-3p
- mmu-miR-124-3p
- mmu-miR-23a-3p
- mmu-miR-362-3p
- mmu-miR-143-5p
- mmu-miR-125a-5p
- mmu-miR-741-3p
- mmu-miR-882
- mmu-miR-743b-3p
- mmu-miR-126a-3p
- mmu-miR-511-5p
- mmu-miR-106a-5p
- mmu-miR-19b-3p
- mmu-miR-3057-3p
- mmu-miR-363-5p
- mmu-miR-1927
- mmu-miR-466j
- mmu-miR-1192
- mmu-miR-466d-5p
- mmu-miR-582-5p
- mmu-miR-5101
- mmu-miR-598-3p
- mmu-miR-466q
- mmu-miR-17-5p
- mmu-let-7a-5p
- mmu-miR-17-3p
- mmu-miR-29a-3p
- mmu-miR-511-3p
- mmu-miR-122-5p
- mmu-miR-466l-5p
- mmu-miR-27a-3p
- mmu-miR-129-5p
- mmu-miR-466o-3p
- mmu-miR-15a-5p
- mmu-miR-466e-5p
- mmu-miR-29b-3p
- mmu-miR-1187
- mmu-miR-669n
- mmu-miR-466k
- mmu-miR-669m-5p
- mmu-miR-30a-5p
- mmu-miR-342-3p
- mmu-miR-20a-5p
- mmu-miR-28a-5p
- mmu-miR-467f
- mmu-miR-466f-3p
- mmu-miR-10a-5p
- mmu-miR-543-3p
- mmu-miR-764-5p
- mmu-miR-709
- mmu-miR-210-3p
- mmu-miR-377-3p
- mmu-miR-93-5p
- mmu-miR-1912-3p
- mmu-miR-874-3p
- mmu-miR-335-3p
- mmu-miR-181c-5p
- mmu-miR-185-5p
- mmu-miR-30e-5p
- mmu-miR-466h-5p
- mmu-miR-181a-5p
- mmu-miR-298-5p
- mmu-miR-297a-5p
- mmu-miR-184-3p
- mmu-miR-450b-3p
- mmu-miR-703
- mmu-miR-466m-5p
- mmu-miR-206-3p
- mmu-miR-669f-3p
- mmu-miR-181d-5p
- mmu-miR-381-3p
- mmu-miR-384-3p
- mmu-miR-592-5p
- mmu-miR-539-3p
- mmu-miR-181b-5p
- mmu-miR-223-3p
- mmu-miR-376b-3p
- mmu-miR-3112-5p
- mmu-miR-301b-3p
